Cux2 (cut-like homeobox 2)
Mus musculus, TFLink, small-scale evidence

Targets (1):
- Cdkn1b (cyclin dependent kinase inhibitor 1B): inferred by curator [TRRUST]; PMID 29087512, 18223201
